Organism: Homo sapiens
Source: Probes & Drugs

Targets (11):
- MEN1 (menin 1): biochemical pActivity 4.9
- KDM4E (lysine demethylase 4E): biochemical pActivity 4.45
- NFKB1 (nuclear factor kappa B subunit 1): biochemical pActivity 6.0
- HSD17B10 (hydroxysteroid 17-beta dehydrogenase 10): biochemical pActivity 4.55
- ALDH1A1 (aldehyde dehydrogenase 1 family member A1): biochemical pActivity 4.45
- RAB9A (RAB9A, member RAS oncogene family): biochemical pActivity 6.35
- NPC1 (NPC intracellular cholesterol transporter 1): biochemical pActivity 6.05
- TP53 (tumor protein p53): biochemical pActivity 5.05
- KMT2A (lysine methyltransferase 2A): biochemical pActivity 4.9
- RELA (RELA proto-oncogene, NF-kB subunit): biochemical pActivity 6.0
- NFKB2 (nuclear factor kappa B subunit 2): biochemical pActivity 6.0

Compound: WAY-276376
